ANKRD33B
Homo sapiens, miEAA, miRTarBase mature

microRNAs (72):
- hsa-miR-4504
- hsa-miR-6799-3p
- hsa-miR-519b-3p
- hsa-miR-3660
- hsa-miR-125a-3p
- hsa-miR-4275
- hsa-miR-4526
- hsa-miR-6752-3p
- hsa-miR-20b-5p
- hsa-miR-519a-3p
- hsa-miR-4709-3p
- hsa-miR-539-3p
- hsa-miR-142-5p
- hsa-miR-146b-3p
- hsa-miR-410-3p
- hsa-miR-4324
- hsa-miR-190a-3p
- hsa-miR-605-5p
- hsa-miR-200b-3p
- hsa-miR-125a-5p
- hsa-miR-125b-5p
- hsa-miR-200c-3p
- hsa-miR-374c-5p
- hsa-miR-888-3p
- hsa-miR-18a-3p
- hsa-miR-3154
- hsa-miR-7704
- hsa-miR-5590-3p
- hsa-miR-4501
- hsa-miR-3179
- hsa-miR-3936
- hsa-miR-874-3p
- hsa-miR-6083
- hsa-miR-526b-3p
- hsa-miR-4724-5p
- hsa-miR-552-3p
- hsa-miR-4251
- hsa-miR-10a-5p
- hsa-miR-6742-5p
- hsa-miR-4796-3p
- hsa-miR-3677-3p
- hsa-miR-485-3p
- hsa-miR-3170
- hsa-miR-3609
- hsa-miR-3173-5p
- hsa-miR-542-3p
- hsa-miR-670-5p
- hsa-miR-1250-5p
- hsa-miR-106b-5p
- hsa-miR-504-5p
- hsa-miR-8084
- hsa-miR-519d-3p
- hsa-miR-5011-5p
- hsa-miR-7976
- hsa-miR-448
- hsa-miR-548ah-5p
- hsa-miR-1253
- hsa-miR-345-3p
- hsa-miR-6770-5p
- hsa-miR-519c-3p
- hsa-miR-193b-5p
- hsa-miR-4319
- hsa-miR-17-5p
- hsa-miR-205-3p
- hsa-miR-6855-5p
- hsa-miR-429
- hsa-miR-20a-5p
- hsa-miR-106a-5p
- hsa-miR-655-3p
- hsa-miR-93-5p
- hsa-miR-10b-5p
- hsa-miR-4732-3p
